Organism: Homo sapiens
Source: Probes & Drugs

Targets (7):
- ADRA1A (adrenoceptor alpha 1A): cellular pActivity 4.67
- ADRA2A (adrenoceptor alpha 2A): biochemical pActivity 6.83
- DRD1 (dopamine receptor D1): biochemical pActivity 4.63
- DRD3 (dopamine receptor D3): biochemical pActivity 5.07
- HTR1A (5-hydroxytryptamine receptor 1A): biochemical pActivity 5.89
- SLC6A2 (solute carrier family 6 member 2): biochemical pActivity 5.25
- TBXA2R (thromboxane A2 receptor): cellular pActivity 4.7

Compound: GUANOXAN
